ELAVL2
Homo sapiens, miEAA, miRTarBase mature

microRNAs (65):
hsa-miR-101-3p, hsa-miR-106a-5p, hsa-miR-106b-5p, hsa-miR-141-3p, hsa-miR-17-5p, hsa-miR-200a-3p, hsa-miR-200c-3p, hsa-miR-20a-5p, hsa-miR-20b-5p, hsa-miR-221-3p, hsa-miR-26a-5p, hsa-miR-26b-5p, hsa-miR-302a-3p, hsa-miR-302b-3p, hsa-miR-302c-3p, hsa-miR-302d-3p, hsa-miR-302e, hsa-miR-3194-3p, hsa-miR-3201, hsa-miR-3609, hsa-miR-371a-5p, hsa-miR-371b-5p, hsa-miR-372-3p, hsa-miR-372-5p, hsa-miR-373-3p,
hsa-miR-373-5p, hsa-miR-375-3p, hsa-miR-3973, hsa-miR-4272, hsa-miR-4477a, hsa-miR-4521, hsa-miR-4639-5p, hsa-miR-4698, hsa-miR-4712-3p, hsa-miR-4791, hsa-miR-4796-3p, hsa-miR-500a-3p, hsa-miR-501-3p, hsa-miR-502-3p, hsa-miR-513c-5p, hsa-miR-514b-5p, hsa-miR-519a-3p, hsa-miR-519b-3p, hsa-miR-519c-3p, hsa-miR-519d-3p, hsa-miR-520a-3p, hsa-miR-520b-3p, hsa-miR-520c-3p, hsa-miR-520d-3p, hsa-miR-520e-3p,
hsa-miR-520g-3p, hsa-miR-520h, hsa-miR-526b-3p, hsa-miR-539-5p, hsa-miR-541-5p, hsa-miR-548ah-5p, hsa-miR-548l, hsa-miR-5691, hsa-miR-616-5p, hsa-miR-665, hsa-miR-6739-3p, hsa-miR-6804-3p, hsa-miR-6805-3p, hsa-miR-8063, hsa-miR-93-5p
